Organism: Rattus norvegicus
Source: Alliance of Genome Resources disease annotations
Evidence codes: IEA electronic annotation

Associated genes (1):
- Tp53 (tumor protein p53): implicated via orthology, IEA based on TP53 (Hsa), tp53 (Dre)

Further genes annotated to more specific terms (1):
Chek2

Disease: Li-Fraumeni syndrome
A syndrome characterized by autosomal dominant inheritance of increased risk of developing several types of cancer, including breast cancer, osteosarcomata and soft tissue sarcomata.
Identifier: DOID:3012
Synonyms: LFS; Li-Fraumeni familiar cancer susceptibility syndrome; sarcoma, breast, leukaemia and adrenal gland syndrome; sarcoma, breast, leukemia, and adrenal gland (SBLA) syndrome; sarcoma family syndrome of Li and Fraumeni; SBLA syndrome
Parent terms: is a autosomal dominant disease; is a Hereditary Neoplastic Syndromes; is a DNA Repair-Deficiency Disorders
Child terms with annotated genes: Li-Fraumeni syndrome 1 (1); Li-Fraumeni syndrome 2 (1)
